# PAPSS1

Organism: Homo sapiens
Source: Enrichr library BioPlex 2017
Set type: proteins that physically interact with the named protein or belong to its complex
Resource: http://bioplex.hms.harvard.edu/

Genes (11):
- CCDC116 (coiled-coil domain containing 116)
- DYNC1I2 (dynein cytoplasmic 1 intermediate chain 2)
- FANCG (FA complementation group G)
- FGB (fibrinogen beta chain)
- GNL1 (G protein nucleolar 1)
- GPX7 (glutathione peroxidase 7)
- ODAPH (odontogenesis associated phosphoprotein)
- PAPSS2 (3'-phosphoadenosine 5'-phosphosulfate synthase 2)
- SNRNP27 (small nuclear ribonucleoprotein U4/U6.U5 subunit 27)
- TFCP2 (transcription factor CP2)
- WDCP (WD repeat and coiled coil containing)
